# Flushing

Organism: Homo sapiens
Source: Enrichr library DisGeNET
Set type: genes associated with a disease
Resource: https://www.disgenet.org

Genes (42):
ADH1B ADH1C ADH4 AKR1A1 ALDH1A1 ALDH2 AVP COMT CSF2 CXCL10 FH HCAR2 HPGDS KIF1B LAMC2 MAPK3 MAX MDH2 MT-CO2 OPRM1 OXT PLA2G4A PLA2G4C PNPLA2 PTGDR
PTGDS PTGS1 PTGS2 RAD51 REEP5 RET SDHA SDHAF2 SDHB SDHC SDHD TFDP1 TMEM127 TPSAB1 VHL VIP VWF
